Organism: Homo sapiens
Source: miEAA, miRWalk GO mature

microRNAs (13):
hsa-miR-124-3p, hsa-miR-155-5p, hsa-miR-16-5p, hsa-miR-183-5p, hsa-miR-196b-5p, hsa-miR-22-3p, hsa-miR-296-3p, hsa-miR-30a-5p, hsa-miR-30e-3p, hsa-miR-331-3p, hsa-miR-365a-3p, hsa-miR-562, hsa-miR-744-5p

microRNA set: GO0051966 regulation of synaptic transmission glutamatergic
